Organism: Homo sapiens
Source: miEAA, miRPathDB GO Biological process mature

microRNAs (4):
- hsa-miR-451a
- hsa-miR-133b
- hsa-miR-155-5p
- hsa-miR-376c-3p

microRNA set: positive regulation of ERBB signaling pathway
